Gene list: HP_IRIS_NODULE
Species: Homo sapiens
Database: MSigDB 2026.2.Hs, Human Phenotype Ontology
Description: Iris nodule. The presence of a nodule (small rounded lump of tissue) in the iris. [PMID:12185117]
Exact source: HP:0034819

Members (5):
- NF1 (neurofibromin 1)
- RAI1 (retinoic acid induced 1)
- NF2 (NF2, moesin-ezrin-radixin like (MERLIN) tumor suppressor)
- SPRED1 (sprouty related EVH1 domain containing 1)
- MSH6 (mutS homolog 6)
